# peptide transporter activity

Organism: Homo sapiens
Source: Harmonizome dataset GO Molecular Function Annotations 2015
Set type: molecular function

Enables the directed movement of peptides, compounds of two or more amino acids where the alpha carboxyl group of one is bound to the alpha amino group of another, into, out of or within a cell, or between cells. (Gene Ontology, GO_0015197)

Genes (8):
ABCB9, CDH17, DISP1, SLC15A1, SLC15A2, TAP1, TAP2, TAPBP

Link: http://amigo.geneontology.org/amigo/term/GO:0015197
